Organism: Mus musculus
Source: Alliance of Genome Resources disease annotations
Evidence codes: IEA electronic annotation

Associated genes (9):
- Cat (catalase): implicated via orthology, IEA based on CAT (Hsa)
- Ctsb (cathepsin B): implicated via orthology, IEA based on CTSB (Hsa)
- Gstm1 (glutathione S-transferase, mu 1): implicated via orthology, IEA based on GSTM1 (Hsa)
- Gstm2 (glutathione S-transferase, mu 2): implicated via orthology, IEA based on GSTM1 (Hsa)
- Gstm3 (glutathione S-transferase, mu 3): implicated via orthology, IEA based on GSTM1 (Hsa)
- Gstm6 (glutathione S-transferase, mu 6): implicated via orthology, IEA based on GSTM1 (Hsa)
- Krt14 (keratin 14): marker via orthology, IEA based on Krt14 (Rno)
- Mpo (myeloperoxidase): implicated via orthology, IEA based on MPO (Hsa)
- Smarcad1 (SNF2 related chromatin remodeling ATPase with DExD box 1): implicated via orthology, IEA based on SMARCAD1 (Hsa)

Further genes annotated to more specific terms (120):
Aagab, Abca12, Abhd4, Abhd5, Acsl3, Acsl4, Aldh3a1, Aldh3a2, Aldh3b1, Aldh3b2, Aldh3b3, Alox12b, Aloxe3, Anxa1, Ap1s1, Aqp5, Asprv1, Atp2a2, Casp14, Cast, Cdkn1a, Cers3, Cst6, Ctsc, Cyp26a1,
Cyp4f39, Dsg1a, Dsg1b, Dsg1c, Dsp, Elovl1, Ercc2, Ereg, Fdps, Fgf2, Gba1, Gja1, Gjb2, Gjb3, Gjb4, Gm5414, Gm5478, Gnpnat1, Hgf, Hif1a, Icam1, Igfbp3, Il1a, Il1b, Il1r1,
Il2, Il6, Jup, Kank2, Kdsr, Klk11, Klk5, Knstrn, Krt1, Krt10, Krt16, Krt2, Krt6a, Krt6b, Krt83, Krt87, Krt9, Lbr, Lipn, Lrp1, Ltv1, Mbtps2, Mdm2, Mmp1a, Mmp1b,
Mmp2, Mmp9, Mvd, Mvk, Nipal4, Nsdhl, Oca2, Orai1, Perp, Phgdh, Piga, Pigl, Pik3ca, Pmvk, Pnpla1, Pnpla2, Pnpla3, Pnpla5, Prss8, Rela, Rhbdf2, Sdr9c7, Serpinb7, Slc17a9, Slc27a4,
Slurp1, Slurp2, Snap29, Spink5, St14, Stat4, Stim1, Sts, Sult2b1, Tgfb1, Tgm1, Tlr2, Tlr4, Tnf, Trp53, Trpm4, Trpv3, Tuft1, Vegfa, Wnt10a

Disease: keratosis
A skin disease characterized_by growth of keratin on the skin or mucous membranes.
Identifier: DOID:161
Synonyms: Keratoderma Blennorrhagicum; Keratoma; Keratomas; Keratoses; Keratosis Blennorrhagica
Parent terms: is a skin disease
Child terms with annotated genes: erythrokeratodermia variabilis (9); acrokeratosis verruciformis (1); PLACK syndrome (1); ichthyosis (53); keratosis follicularis (4); palmoplantar keratosis (30); porokeratosis (5); seborrheic keratosis (2); cholesteatoma (22); actinic keratosis (4)
